Sumo (Small ubiquitin like modifier)
Drosophila melanogaster, GTRD 18.06

Method: at least one ChIP-seq meta-cluster of the factor in the promoter, -1000 to +100 bp from the transcription start site

Bound genes (971):
FBgn0015393, CG13631, Trl, vlc, Ugt302C1, tRNA:Met-CAT-1-1, CG10332, px, hyx, lncRNA:CR44994, MFS17, tRNA:Cys-GCA-1-4, CG40045, Traf4, RNASEK, Ace, lncRNA:CR44440, Eip75B, Adhr, Mes2, CG32264, CG8155, Zip102B, CG4269, Sox14,
CycD, CG12115, CG8112, tRNA:Ala-AGC-2-7, ND-AGGG, FBgn0058178, CtsL4, pkaap, lncRNA:CR31840, asRNA:CR32224, tRNA:Val-TAC-1-2, wech, Pak, CG32107, Hydr1, Cip4, lbm, ATPsynE, Gnf1, Akap200, FBgn0033465, betaTub56D, tRNA:Lys-CTT-2-1Psi, Hml, CG12194,
CG43072, Cad86C, Abcd1, bowl, mir-317, ptc, SLO2, CG34211, CG15715, tRNA:Lys-TTT-2-4, apolpp, ps, CG14621, tRNA:Ile-AAT-1-5, CG30389, CG5676, CG11309, CG11593, Asator, CG46309, Spn42Db, CG34459, CG5808, CG13004, Tob,
CG13829, CG12986, tRNA:Ile-AAT-1-4, Oda, Cad96Ca, CG17683, kek1, Reck, S6KL, CG33494, Syn2, CG10348, CG17896, l(3)neo38, CG4882, crol, CR43142, brwl, pan, ckn, anne, lola, tRNA:Glu-TTC-1-2, fray, rols,
tRNA:His-GTG-1-3, Plc21C, inv, Ahcy, tRNA:Arg-CCT-1-2, dnc, mRpL2, lncRNA:CR42719, CG10232, ush, CG42711, ver, Sytalpha, kek4, CG32369, mle, pk, mRpL4, Cap-G, CG30091, CG8034, Rsbp15, Atpalpha, tRNA:Gly-GCC-2-1, CG6465,
tRNA:Leu-TAA-2-1, mor, CG1090, CG33307, CG2246, Cals, lncRNA:CR42646, RhoGAP18B, CG6299, Tsp39D, tRNA:Ile-AAT-1-9, tRNA:Phe-GAA-1-6, rdx, Sps2, SC35, Actn3, Der-1, tRNA:Pro-CGG-2-2, GstD3, sty, l(3)mbn, eIF4B, crp, nub, Akt,
Pde8, Atxn7, GstZ1, CG11342, asRNA:CR44982, Leash, CG42402, lncRNA:CR43907, Pepck1, ADD1, CR18228, tRNA:iMet-CAT-1-4, tRNA:Ile-AAT-1-6, CG8195, CG12744, Crk, CG5535, PlexB, Cbs, CG9743, ClpP, tRNA:Lys-TTT-2-1, Ac76E, lncRNA:CR45355, Agpat3,
tRNA:Thr-AGT-2-1, CG13654, CG43658, CG7326, tRNA:Glu-CTC-3-9, CG30428, Slmap, Tom20, tRNA:Glu-CTC-3-2, CrebB, Tep5Psi, alpha-Catr, Src42A, CG13917, tRNA:Asn-GTT-1-7, lncRNA:CR45181, Coop, tRNA:Pro-AGG-1-3, tRNA:iMet-CAT-1-1, ZnT63C, CG42694, dpr2, Spf30, Oseg5, CG31810,
Rad23, me31B, pdm2, Pep, Nop17l, ND-49, fru, Nup93-1, tRNA:Tyr-GTA-1-6, cpo, Tpst, asRNA:CR44431, MICAL-like, corn, CG45079, lncRNA:CR44728, CG5004, CG10011, bcd, lncRNA:CR44127, ImpL2, Orct, FBgn0039959, CG30076, tou,
D2hgdh, CG10602, Oli, GrlHz, FBgn0263039, mir-4985, Mcr, CG33632, Adgf-A2, 4E-T, CG34015, tRNA:Asn-GTT-1-4, Tpr2, Ptpmeg2, tRNA:iMet-CAT-1-2, lncRNA:CR42794, CG43210, CG15517, Ctr1B, CG4238, CG5758, PAN3, salm, tRNA:Ser-TGA-1-1, lncRNA:CR45650,
tRNA:Lys-CTT-1-6, IleRS, CG13743, shot, tRNA:Ser-CGA-1-3, Ugt37D1, Hr4, tRNA:Tyr-GTA-1-4, sdt, RpS15, PPO3, CG14434, Glyp, Acsx2, CG17928, lncRNA:CR46090, Mmp1, subdued, Cnx99A, CG7029, Non2, CG7460, lncRNA:CR46322, PI31, CG9890,
CG8490, alpha-Cat, LanB2, CG17778, CG13506, Pomp, Syx17, CG15025, CG5704, snRNA:U1:95Ca, lncRNA:CR43423, bark, CG15211, CG34310, dco, tRNA:Lys-CTT-1-5, lncRNA:CR45914, angel, CG12159, lncRNA:CR44410, CG43796, CG33177, lncRNA:CR43855, RabGGTa, CG12402,
LanB1, Ugt35C1, Maf1, mRpS6, Rca1, Yeti, mamo, pdgy, CG13204, RpS27A, CHES-1-like, CG17486, Dd, p120ctn, Sesn, tRNA:Val-CAC-1-1, pros, eRF3, Tango5, FBgn0285962, CG32547, CG15117, CG8531, CG3376, CG17568,
CG11779, CG13380, Amun, CG32407, CG17544, CG30159, CCHa2, CG6656, HisT, zfh1, CG3294, CG4496, FBgn0050497, Ubqn, CR15345, Vm32E, snRNA:U5:63BC, CG31259, Gs2, CG12520, lncRNA:CR45215, lncRNA:CR45939, CkIalpha, CG11362, CG8620,
CG31729, Lrp4, CG14135, nemy, CG42353, Fatp3, CG16787, RpL15, hrm, IntS6, CG4927, CG5708, CG11263, Pldn, ninaB, puc, mir-9370, SmD3, CAP, tRNA:Trp-CCA-2-3, ced-6, AP-1gamma, Smr, ash2, Vha55,
CG13248, Spn27A, grn, fend, CG18659, CG5674, tRNA:Leu-AAG-1-1, Osbp, CG17528, CR45716, Spn88Ea, CG6966, CG15093, NTPase, p38b, CG5815, Afg3l2, Nacalpha, fz, CG43116, eIF4H1, eIF2beta, mir-4968, Fhos, lobo,
Moe, CR43361, FBgn0039177, Pkn, Pex2, CG1910, Mob2, psq, Taf1, asRNA:CR45714, CG8079, Fis1, Cadps, ci, Adgf-A, tRNA:Val-AAC-2-3, Lim1, CG6333, PDZ-GEF, Rh5, lncRNA:CR44727, lncRNA:CR44809, RapGAP1, mrj, foxo,
P5cr-2, Cdk4, CG34417, Spn28Db, AttD, tRNA:Gly-GCC-1-7, dtn, asRNA:CR43957, GstT1, Tango14, QIL1, tRNA:Asp-GTC-1-2, CG16717, slpr, E(spl)m3-HLH, CG45086, tRNA:Arg-CCT-1-3, Hnf4, UQCR-11, FoxK, tsh, FBgn0086081, CG6470, lncRNA:CR44745, CG17110,
CG11267, nolo, Set1, CG15022, lncRNA:CR44331, Dll, FBgn0284250, unc-5, Scr, CG3386, CG2993, CG31998, PGRP-LA, Diedel, CG33272, fzr, CG9288, CG31021, Galphaq, CG33346, lncRNA:CR45297, CG15387, lncRNA:CR44149, fs(1)h, Imp,
FBgn0031821, dikar, tRNA:Leu-CAA-2-1, nAChRalpha7, asRNA:CR17025, lncRNA:CR44503, Srp19, CG5707, Acsx1R, Nup44A, CG6961, snRNA:U6:96Ac, srp, Actbeta, Exn, tRNA:Asn-GTT-1-8, vtd, lbe, CG8569, Sfxn2, blot, CG9003, Gyf, Coq2, pnt,
HDAC6, CG43051, CG1344, Teh1, rgn, Tlk, FBgn0266526, JIL-1, elB, EloC, amon, CG7458, stai, Mef2, Ugt316A1, lncRNA:CR44904, FBgn0259700, CG7632, lncRNA:CR44782, nxf4, Clic, Aldh7A1, tRNA:Ala-AGC-2-6, CG9008, CG9114,
FBgn0003888, tRNA:Lys-CTT-1-13, ND-20, tRNA:Pro-CGG-2-3, nonA-l, PIP4K, CG9098, hth, Cypl, mura, Trp1, CG11825, RpL5, CG42637, CG34345, CG32196, Su(z)2, Gdap2, mir-4962, Mvl, Eph, Eglp1, CCKLR-17D3, Ptx1, CG30324,
foi, Bacc, wake, CG9920, CG5828, Tsp42Ea, tRNA:Glu-CTC-3-1, tRNA:Thr-AGT-1-5, CG7707, asRNA:CR43470, Hem, jp, tRNA:Thr-CGT-1-1, Dys, CG9932, CG1142, GstD1, Dp1, lbl, CAH7, tRNA:Ala-AGC-2-1, eIF4E1, Nipped-A, CG11883, CG9981,
Vsx1, CG11714, RAF2, sd, CG30380, tRNA:Lys-CTT-1-10, Atg17, shn, Gnmt, CG9171, RhoGAPp190, tRNA:Asn-GTT-1-5, sgll, RanBPM, Snmp1, gus, CG7512, mthl9, CG42832, rpr, CG31454, lncRNA:CR43242, CG32017, Isha, dve,
mRpL13, MESR6, CG44836, tRNA:Asn-GTT-1-10, htk, snRNA:U2:34ABb, JhI-26, Sur-8, CG5290, hwt, Clamp, tRNA:Pro-AGG-1-7, ocm, lncRNA:CR32658, lncRNA:CR44441, ttk, CR43670, chic, Rcd-1, RpS10a, Acsx4, MEP-1, CG13086, Tina-1, E(spl)mdelta-HLH,
MED4, CG13605, Dbp80, CG4174, Cnx14D, mirr, asRNA:CR43425, lncRNA:CR44831, TAF1C-like, Tmem131, Alg9, KP78a, Epp, FER, Agpat4, asRNA:CR45367, tRNA:Tyr-GTA-1-5, tRNA:Thr-CGT-1-3, Ip259, Dek, tRNA:Pro-AGG-1-4, LanA, l(2)gl, pico, zfh2,
asRNA:CR45525, CG41128, Pdp1, CG1628, disco-r, Mvk, CG42375, lama, twz, jigr1, CG6726, CG4860, RhoGEF2, tRNA:His-GTG-1-2, CRAT, ftz-f1, CG33120, mtSSB, Adsl, CG13326, Pgant1, Prosbeta7, CG1888, CG42564, gro,
Duox, FucT6, asRNA:CR46005, Root, IM18, fipi, Fuca, CG4440, PolI, asRNA:CR45518, sqh, CG41378, mir-4955, tRNA:Glu-TTC-1-1, sp3, CG6310, gce, spz, tRNA:Thr-CGT-1-2, CG45087, lncRNA:CR43911, Tret1-1, CG7881, COX7AL2, CG3091,
lncRNA:CR45363, lncRNA:CR45530, snoRNA:Psi18S-176, asRNA:CR43609, tRNA:Arg-ACG-1-3, asRNA:CR44989, CG34253, tRNA:Ile-AAT-2-1Psi, lncRNA:CR44655, CG13784, Fur2, PXo, sol, GstS1, cta, bab2, cnc, lncRNA:CR44524, AMPdeam, snoRNA:Dek-a, tRNA:Glu-CTC-3-3, tRNA:Arg-ACG-1-4, Vha14-1, RpL10, CG8004,
unc-4, tRNA:Gly-GCC-1-12, CG4301, Tep4, snRNA:U11, CG32115, CG3036, FBgn0264296, Rtel1, Nadk1a, Trf2, CG40228, CkIIalpha, Kdm2, org-1, asRNA:CR44021, CG11608, TTLL4A, lncRNA:CR44717, RNaseZ, BNIP3, bam, lncRNA:CR44714, hemo, CaMKI,
CG7509, CG14085, tRNA:Gly-TCC-2-2, Doc2, Atf6, CG13088, Cyt-b5-r, chrb, CG9380, CG9988, jim, tank, Nepl16, tRNA:Pro-TGG-1-4, trol, SamDC, Ephrin, tRNA:Asp-GTC-3-1, CG9667, Arf4, Mppe, CG3808, CG9945, mam, CG10417,
gb, Eh, Oatp74D, lncRNA:CR44868, Rnf11, snRNA:U6:96Aa, snoRNA:CG43051-a, Gabat, CG13766, modSP, FBgn0267912, pdm3, tRNA:Trp-CCA-2-4, Pten, Saf-B, asRNA:CR44429, epsilonCOP, Arf6, snRNP-U1-70K, Spf45, CG13896, CG7694, lncRNA:CR44805, cher, tRNA:Arg-TCG-2-2,
tRNA:iMet-CAT-1-5, Strump, tRNA:Asp-GTC-1-1, E(spl)mbeta-HLH, pyd, ltl, tRNA:Arg-ACG-1-6, lncRNA:CR44713, MFS3, Tim17b, ATP8A, lncRNA:CR44415, CG17490, Rab23, tRNA:Glu-CTC-1-1, wg, CG5810, mfas, CG12828, CG14609, CG3009, EcR, CG33672, lncRNA:CR43256, tRNA:Ala-CGC-1-3,
for, dsx, CG42524, Dyrk3, tRNA:Gly-TCC-1-3, tRNA:Leu-CAA-2-3, wapl, Spn42Dc, Sox102F, asRNA:CR46048, nanos, CG46311, CG6479, capu, CG43736, Or88a, CG13012, asRNA:CR45623, CG43799, snoRNA:CG31191-a, Kif3C, CG9837, kune, wun, Alg-2,
lncRNA:CR45531, asRNA:CR45874, CG34386, CG12057, tRNA:Asn-GTT-1-9, CG12531, Task6, Tes, tRNA:Ser-AGA-2-5, FBgn0028993, CG15210, CG14696, sxc, soti, CG8839, atos, Vps33B, CG5056, Tmf, NetA, CG46306, tRNA:Trp-CCA-2-2, CG32772, Rab7, Eip74EF,
CG33465, lncRNA:CR46268, CG13024, tRNA:Gly-TCC-1-4, ZnT41F, tRNA:Ser-TGA-2-1, Toll-4, lncRNA:roX1, CG17321, nuf, Iswi, CstF64, BubR1, pnr, MCU, Sgs3, CG6891, lncRNA:CR44662, Lamp1, H15, CG30099, CG11050, CG5455, tau, pum,
PRL-1, Nipped-B, CG33474, lncRNA:CR45540, Adar, Gyc76C, CG44774, Eip63E, loco, ATPCL, retn, CG43886, CG13168, Duba, CG30010, NK7.1, snoRNA:Me18S-C419, Mocs1, lncRNA:CR42549, lncRNA:CR43654, unc-13, alpha-Man-Ia, tRNA:Asn-GTT-1-6, dnt, tRNA:Arg-TCT-1-1,
RpL38, f-cup, side-IV, Polr1H, CG5953, Ddrgk1, CG14464, btd, tRNA:Ile-AAT-1-3, vir-1, CG14762, side-II, CG31886, sob, wun2, Fam92, Sema5c, Cyp6a16, snoRNA:Me18S-A1806, Cyp6a17, lncRNA:CR46009, CaMKII, KP78b, nero, MED21,
ey, lncRNA:CR44284, mthl15, erm, Dyrk2, prage, regucalcin, tRNA:SeC-TCA-1-1, scny, RnpS1, chn, CG34054, mRpL41, mir-4981, Eglp4, stck, tRNA:Asp-GTC-1-11, Zyx, kug, gkt, Vps11
